Disease: carnitine palmitoyltransferase II deficiency
Species: Drosophila melanogaster
Database: Alliance of Genome Resources disease annotations
Description: A lipid metabolism disorder characterized by an enzymatic defect that prevents long-chain fatty acids from being transported into the mitochondria.
Identifier: DOID:0060235
Synonyms: carnitine palmitoyl transferase 2 deficiency; carnitine palmitoyltransferase 2 deficiency; carnitine palmitoyltransferase deficiency type 2; CPT2 deficiency; CPT-II; CPT II deficiency
Parent terms: is a lipid metabolism disorder
Evidence codes: IEA electronic annotation

Associated genes (1):
- CPT2 (Carnitine palmitoyltransferase 2): implicated via orthology, IEA based on CPT2 (Hsa)
